Organism: Caenorhabditis elegans
Source: WormEnrichr library GO Biological Process AutoRIF Predicted zscore
Set type: genes predicted for the term from their co-expression with genes already linked to it

Genes (200):
unc-112, K09F5.6, nhr-3, klc-2, apm-1, F14B8.5, lim-8, tmc-2, Y57G11C.31, W03G11.4, clc-8, unc-44, sma-9, F07A11.4, bam-2, zag-1, lrch-1, unc-14, inx-13, pat-12, dys-1, frm-5.1, hif-1, tmem-184, plx-2,
tpa-1, egl-19, let-805, unc-83, sdpn-1, T04B8.5, C14A4.12, ftt-2, T19C4.1, kin-29, ptp-3, mig-10, kin-2, F42C5.9, acy-3, inx-12, gldi-9, tag-278, ifp-1, B0198.3, nhr-14, eef-1A.2, F10G8.8, alg-1, madd-2,
gei-1, rig-1, T14B1.1, fdgt-1, pat-4, unc-36, dlk-1, ZC190.4, pat-2, T13C2.3, egl-13, asd-2, sorb-1, ptr-4, jmjd-3.1, tns-1, sup-37, fln-2, ptp-1, subs-4, mca-2, unc-53, apa-2, cor-1, efn-2,
bicd-1, lron-3, unc-52, fut-8, egl-44, dnbp-1, tsp-14, gid-2, pan-1, C18D11.1, ldb-1, dre-1, pitp-1, nhl-1, unc-68, unc-115, bar-1, rga-5, acn-1, F54E4.3, frm-3, tax-6, eff-1, hlh-30, ifb-1,
frm-2, F43B10.1, hlb-1, clc-6, rgl-1, atgp-1, eps-8, unc-73, syg-1, unc-43, mxt-1, frm-7, H11E01.3, unc-70, hum-6, gly-6, T23F2.2, egal-1, magu-4, F54D1.6, pry-1, slo-1, mig-6, wdr-62, itx-1,
rfip-1, vab-19, T19B10.5, ephx-1, zfh-2, F11D5.1, ZK287.1, rrc-1, plc-1, W05F2.4, spc-1, spv-1, F11E6.8, dyc-1, C11E4.6, tag-343, mab-31, R03H10.2, sem-4, peb-1, mlk-1, soc-2, exc-7, T13H5.1, cdh-9,
blmp-1, hda-4, inx-1, nhr-45, tmem-24, pes-4, prmn-1, Y64G10A.7, W05B5.1, acy-1, lim-9, C34F6.10, jph-1, C01B10.11, ltd-1, jac-1, kin-20, deb-1, ifo-1, apl-1, klp-4, tbc-7, T28D6.4, alp-1, hum-4,
W06H8.6, uig-1, sup-12, shn-1, mrp-1, aex-3, dep-1, set-30, inx-5, egl-15, oac-46, F21C10.7, ttyh-1, exc-5, lin-17, C34C12.6, F13D11.4, egl-30, kgb-1, unc-82, nrfl-1, F13D2.1, C02B10.3, rig-3, egl-8

Set: apical protein localization (GO:0045176)
